Organism: Xenopus tropicalis
Source: Gene Ontology annotations
Aspect: biological process
Evidence codes: IBA biological aspect of ancestor

Genes annotated directly (2):
- pon2 (paraoxonase 2): involved in, IBA
- blmh (bleomycin hydrolase): involved in, IBA

Further genes annotated to more specific terms (28):
sod1, selenot, adh4, sod3, abcg2, prdx6, slc30a1, pnkd, LOC100489305, ccs, prdx1, hagh, slc67a1, gatd1, LOC100495963, slc30a10, LOC101730999, slc47a2, haghl, lancl1, prdx2, aldh2, esd, abcb6, slc47a1,
adh5, LOC100489463, akr1a1

GO term: response to toxic substance
Any process that results in a change in state or activity of a cell or an organism (in terms of movement, secretion, enzyme production, gene expression, etc.) as a result of a toxic stimulus.
Identifier: GO:0009636
Parent terms: is a response to chemical
Child terms with annotated genes: cellular response to toxic substance (18); detoxification (28)
